Phenotype: Dorsocervical fat pad
Species: Homo sapiens
Database: Human Phenotype Ontology gene annotations
Description: An area of fat accumulation at the back of the neck in the form of a hump.
Identifier: HP:0025383
Synonyms: Buffalo hump
Parent terms: is a Abnormality of subcutaneous fat tissue

Genes with this phenotype in their diseases (17):
- GNAS (GNAS complex locus): Cushing syndrome due to bilateral macronodular adrenocortical disease (ORPHA:189427, frequent)
- TRMT10A (tRNA methyltransferase 10A): Primary microcephaly-mild intellectual disability-young-onset diabetes syndrome (ORPHA:391408, occasional); microcephaly, short stature, and impaired glucose metabolism 1 (OMIM:616033, 1/3)
- PRKAR1A (protein kinase cAMP-dependent type I regulatory subunit alpha): Carney complex, type 1 (OMIM:160980, 1/1); Carney complex (ORPHA:1359, occasional)
- TP53 (tumor protein p53): Cushing disease (ORPHA:96253, frequent)
- ALMS1 (ALMS1 centrosome and basal body associated protein): Alström syndrome (ORPHA:64, frequent)
- BRAF (B-Raf proto-oncogene, serine/threonine kinase): Cushing disease (ORPHA:96253, frequent)
- KDM1A (lysine demethylase 1A): Cushing syndrome due to bilateral macronodular adrenocortical disease (ORPHA:189427, frequent)
- ADRA2A (adrenoceptor alpha 2A): lipodystrophy, familial partial, type 8 (OMIM:620679, 3/3)
- NR3C1 (nuclear receptor subfamily 3 group C member 1): Cushing disease (ORPHA:96253, frequent)
- ATRX (ATRX chromatin remodeler): Cushing disease (ORPHA:96253, frequent)
- USP48 (ubiquitin specific peptidase 48): Cushing disease (ORPHA:96253, frequent)
- PPP1R15B (protein phosphatase 1 regulatory subunit 15B): Primary microcephaly-mild intellectual disability-young-onset diabetes syndrome (ORPHA:391408, occasional)
- USP8 (ubiquitin specific peptidase 8): Cushing disease (ORPHA:96253, frequent)
- PRKACA (protein kinase cAMP-activated catalytic subunit alpha): pigmented nodular adrenocortical disease, primary, 4 (OMIM:615830)
- CDH23 (cadherin related 23): Cushing disease (ORPHA:96253, frequent)
- PDE11A (phosphodiesterase 11A): Carney complex (ORPHA:1359, occasional)
- ARMC5 (armadillo repeat containing 5): Cushing syndrome due to bilateral macronodular adrenocortical disease (ORPHA:189427, frequent)
